# COPII vesicle coat

Organism: Homo sapiens
Source: Gene Ontology annotations
Aspect: cellular component
Evidence codes: IBA biological aspect of ancestor; IDA direct assay; IEA electronic annotation; ISS sequence or structural similarity; NAS non-traceable author statement; TAS traceable author statement

One of two multimeric complexes that forms a membrane vesicle coat. COPII is best characterized in S. cerevisiae, where the subunits are called Sar1p, Sec13p, Sec31p, Sec23p, and Sec24p. Vesicles with COPII coats are found associated with endoplasmic reticulum (ER) membranes at steady state.

Genes annotated directly (16):
- SAR1B (secretion associated Ras related GTPase 1B): is active in, IDA PMID:32358066 | part of, NAS PMID:36594468; IBA; IEA
- TMED7 (transmembrane p24 trafficking protein 7): part of, TAS PMID:10359607
- SEC24B (SEC24 homolog B, COPII component): part of, IDA PMID:10075675; IDA PMID:17499046; NAS PMID:36594468; IEA; 1 more
- SAR1A (secretion associated Ras related GTPase 1A): is active in, IDA PMID:32358066 | part of, IDA PMID:17499046; NAS PMID:36594468; IBA; IEA
- SEC23A (SEC23 homolog A, COPII component): part of, IDA PMID:17499046; IEA; IBA
- SEC24D (SEC24 homolog D, COPII component): part of, NAS PMID:10329445; IDA PMID:17499046; NAS PMID:36594468; IEA; 1 more
- PEF1 (penta-EF-hand domain containing 1): part of, IDA PMID:27716508
- SEC24C (SEC24 homolog C, COPII component): part of, IDA PMID:10075675; NAS PMID:10214955; IDA PMID:10329445; IDA PMID:17499046; 4 more
- KLHL12 (kelch like family member 12): part of, IDA PMID:27716508
- CIDEB (cell death inducing DFFA like effector b): part of, ISS; IEA
- SEC24A (SEC24 homolog A, COPII component): part of, IDA PMID:17499046; NAS PMID:36594468; IEA; IBA
- SEC31A (SEC31 homolog A, COPII component): part of, NAS PMID:10788476; IDA PMID:17499046; IDA PMID:27716508; NAS PMID:36594468; 1 more
- SEC13 (SEC13 homolog, nuclear pore and COPII component): part of, IDA PMID:17499046; NAS PMID:36594468; IBA
- SEC31B (SEC31 homolog B, COPII component): part of, NAS PMID:36594468; IBA
- SEC23B (SEC23 homolog B, COPII component): part of, IEA; IBA
- PDCD6 (programmed cell death 6): part of, IDA PMID:27716508

Identifier: GO:0030127
Parent terms: is a vesicle coat; part of ER to Golgi transport vesicle membrane
